branched-chain amino acid transport
Macaca mulatta, Gene Ontology annotations

The directed movement of branched-chain amino acids into, out of or within a cell, or between cells, by means of some agent such as a transporter or pore. Branched-chain amino acids are amino acids with a branched carbon skeleton without rings.

Identifier: GO:0015803
Synonyms: branched-chain aliphatic amino acid transport; branched-chain amino-acid anion transport
Parent terms: is a carboxylic acid transport; is a nitrogen compound transport
Child terms with annotated genes: isoleucine transport (4); L-leucine transport (11); valine transport (4)
Aspect: biological process
Evidence codes: IEA electronic annotation

Genes annotated directly (3):
- BGLAP (bone gamma-carboxyglutamate protein): involved in, IEA
- SLC25A44 (solute carrier family 25 member 44): involved in, IEA
- SLC6A14 (solute carrier family 6 member 14): involved in, IEA

Further genes annotated to more specific terms (11):
LLGL2, SLC3A2, SLC43A1, SLC43A2, SLC6A15, SLC6A17, SLC7A4, SLC7A5, SLC7A6, SLC7A7, SLC7A8
